facial nerve structural organization
Xenopus tropicalis, Gene Ontology annotations

The process that contributes to the act of creating the structural organization of the facial nerve. This process pertains to the physical shaping of a rudimentary structure. This sensory and motor nerve supplies the muscles of facial expression and the expression and taste at the anterior two-thirds of the tongue. The principal branches are the superficial ophthalmic, buccal, palatine and hyomandibular. The main trunk synapses within pterygopalatine ganglion in the parotid gland and this ganglion then gives of nerve branches which supply the lacrimal gland and the mucous secreting glands of the nasal and oral cavities.

Identifier: GO:0021612
Synonyms: facial nerve structural organisation
Parent terms: is a cranial nerve structural organization; part of facial nerve morphogenesis
Aspect: biological process
Evidence codes: IEA electronic annotation

Genes annotated directly (1):
- plxna4 (plexin A4): acts upstream of or within, IEA
